# KEGG_SNARE_INTERACTIONS_IN_VESICULAR_TRANSPORT

Organism: Homo sapiens
Source: MSigDB 2026.2.Hs, KEGG legacy pathways

SNARE interactions in vesicular transport

Members (38):
- STX5 (syntaxin 5)
- SNAP25 (synaptosome associated protein 25)
- STX2 (syntaxin 2)
- YKT6 (YKT6 vesicular SNARE protein)
- STX17 (syntaxin 17)
- STX16 (syntaxin 16)
- STX19 (syntaxin 19)
- STX1A (syntaxin 1A)
- VAMP3 (vesicle associated membrane protein 3)
- STX4 (syntaxin 4)
- BET1 (Bet1 golgi vesicular membrane trafficking protein)
- BET1L (Bet1 golgi vesicular membrane trafficking protein like)
- STX18 (syntaxin 18)
- VAMP7 (vesicle associated membrane protein 7)
- STX10 (syntaxin 10)
- GOSR1 (golgi SNAP receptor complex member 1)
- SEC22B (SEC22 homolog B, vesicle trafficking protein)
- VAMP1 (vesicle associated membrane protein 1)
- VTI1B (vesicle transport through interaction with t-SNAREs 1B)
- STX6 (syntaxin 6)
- VAMP8 (vesicle associated membrane protein 8)
- TSNARE1 (t-SNARE domain containing 1)
- BNIP1 (BCL2 interacting protein 1)
- VTI1A (vesicle transport through interaction with t-SNAREs 1A)
- STX11 (syntaxin 11)
- STX1B (syntaxin 1B)
- GOSR2 (golgi SNAP receptor complex member 2)
- USE1 (unconventional SNARE in the ER 1)
- STX3 (syntaxin 3)
- STX7 (syntaxin 7)
- SNAP47 (synaptosome associated protein 47)
- STX8 (syntaxin 8)
- STX12 (syntaxin 12)
- VAMP4 (vesicle associated membrane protein 4)
- VAMP2 (vesicle associated membrane protein 2)
- VAMP5 (vesicle associated membrane protein 5)
- SNAP29 (synaptosome associated protein 29)
- SNAP23 (synaptosome associated protein 23)

Exact source: hsa04130
